GO term: protein ubiquitination
Species: Caenorhabditis elegans
Database: Gene Ontology annotations
Description: The process in which one or more ubiquitin groups are added to a protein.
Identifier: GO:0016567
Synonyms: protein ubiquitinylation; protein ubiquitylation
Parent terms: is a protein modification by small protein conjugation
Child terms with annotated genes: protein polyubiquitination (49); protein monoubiquitination (1); protein autoubiquitination (4)
Aspect: biological process
Evidence codes: IBA biological aspect of ancestor; IDA direct assay; IEA electronic annotation; IGI genetic interaction; IMP mutant phenotype; ISS sequence or structural similarity

Genes annotated directly (16):
- brc-1 (Breast cancer type 1 susceptibility protein homolog;RING-type E3 ubiquitin transferase BRCA1): involved in, IDA PMID:16628214; IEA
- brd-1 (BRCA1-associated RING domain protein 1): involved in, IDA PMID:16628214; IEA
- kel-8 (BACK domain-containing protein;BTB domain-containing protein;Kelch-like protein 8): involved in, IDA PMID:16394099; IEA
- let-70 (Ubiquitin-conjugating enzyme E2 2): involved in, IDA PMID:15294159; IEA
- madd-2 (E3 ubiquitin-protein ligase TRIM9): involved in, IDA PMID:21338947
- mgrn-1 (RING-type E3 ubiquitin transferase): involved in, ISS PMID:24785082
- nhl-1 (RING finger protein nhl-1;RING-type domain-containing protein): involved in, IDA PMID:15530417
- pdr-1 (E3 ubiquitin-protein ligase parkin;RBR-type E3 ubiquitin transferase;Ubiquitin-like domain-containing protein): involved in, IMP PMID:16239214; IEA
- rnf-113 (putative E3 ubiquitin-protein ligase rnf113): involved in, IDA PMID:23555887; IEA
- uba-1 (E1 ubiquitin-activating enzyme): involved in, IMP PMID:18636104; IBA; IEA
- ubc-1 (Ubiquitin-conjugating enzyme E2 1): involved in, IDA PMID:15530417; IDA PMID:7546294; IDA PMID:9359401; IEA
- ubc-13 (Ubiquitin-conjugating enzyme E2 13): involved in, IDA PMID:15530417; IEA
- ubc-16 (Ubiquitin-conjugating enzyme E2 W): involved in, IGI with ubc-18 PMID:31153831; IEA
- ubc-18 (Ubiquitin-conjugating enzyme E2 ubc-18): involved in, IDA PMID:19553937; IGI with ubc-16 PMID:31153831; IEA
- ufd-2 (Ubiquitin conjugation factor E4 ufd-2): involved in, IDA PMID:15294159; IEA
- wwp-1 (E3 ubiquitin-protein ligase wwp-1): involved in, IDA PMID:19553937; IDA PMID:23578927; IDA PMID:24805825; IEA

Genes annotated directly: involved in, IEA (73):
- Y92H12A.2 (E3 ubiquitin-protein ligase;HECT-type E3 ubiquitin transferase)
- Y54E10A.11 (E3 ubiquitin-protein ligase listerin)
- gfi-3 (Protein gfi-3)
- cdc-26 (Anaphase-promoting complex subunit CDC26)
- skr-10 (Skp1-related protein)
- sel-11 (E3 ubiquitin-protein ligase hrd-1)
- skr-20 (Skp1-related protein)
- prp-19 (Pre-mRNA-processing factor 19)
- apc-2 (Anaphase-promoting complex subunit 2)
- C55A6.1 (E3 ubiquitin-protein ligase)
- arc-1 (E3 ubiquitin-protein ligase arc-1)
- vhl-1 (von Hippel-Lindau tumor suppressor homolog)
- eel-1 (HECT-type E3 ubiquitin transferase)
- skr-19 (Skp1-related protein)
- hecd-1 (E3 ubiquitin-protein ligase;E3 ubiquitin-protein ligase hecd-1)
- apc-1 (Anaphase-promoting complex subunit 1)
- C34F6.7 (uncharacterized protein)
- skr-15 (Skp1-related protein)
- apc-10 (Anaphase-promoting complex subunit 10)
- skr-3 (Skp1-related protein)
- dcaf-1 (DDB1- and CUL4-associated factor homolog 1)
- ubc-21 (Ubiquitin-conjugating enzyme E2 21)
- rfp-1 (E3 ubiquitin-protein ligase bre-1)
- fsn-1 (F-box/SPRY domain-containing protein 1)
- Y49F6B.9 (RBR-type E3 ubiquitin transferase)
- emb-30 (Abnormal embryogenesis protein 30)
- spop-1 (Speckle-type POZ protein homolog)
- prx-10 (Peroxisome biogenesis factor 10;Tryptophan--tRNA ligase, mitochondrial)
- mel-26 (Protein maternal effect lethal 26;Protein roadkill)
- cyn-4 (Peptidyl-prolyl cis-trans isomerase 4)
- ari-1.3 (RBR-type E3 ubiquitin transferase)
- bath-41 (BTB and MATH domain-containing protein 41)
- skr-7 (Skp1-related protein)
- hecw-1 (E3 ubiquitin-protein ligase hecw-1)
- ddb-1 (DNA damage-binding protein 1)
- rnf-5 (E3 ubiquitin ligase rnf-5;RING finger protein 5;RING-type E3 ubiquitin transferase)
- kcmf-1 (Drought induced 19 protein type zinc-binding domain-containing protein;E3 ubiquitin-protein ligase kcmf-1;zf-Di19 domain-containing protein)
- skr-4 (Skp1-related protein)
- plr-1 (putative E3 ubiquitin-protein ligase plr-1)
- rpm-1 (E3 ubiquitin-protein ligase rpm-1)
- skr-14 (Skp1-related protein)
- F56D2.5 (RBR-type E3 ubiquitin transferase)
- Y38F1A.2 (E3 ubiquitin-protein ligase RNF170)
- fem-1 (Sex-determining protein fem-1)
- rnf-121 (E3 ubiquitin ligase rnf-121)
- F56D2.2 (RBR-type E3 ubiquitin transferase)
- ubc-7 (putative ubiquitin-conjugating enzyme E2 7)
- zif-1 (Zinc finger-interacting factor 1)
- bath-40 (BTB and MATH domain-containing protein 40)
- ari-1.4 (Ariadne domain-containing protein;RBR-type E3 ubiquitin transferase)
- sli-1 (E3 ubiquitin-protein ligase CBL)
- dre-1 (F-box domain-containing protein;F-box protein dre-1)
- ari-2 (putative E3 ubiquitin-protein ligase ariadne-2)
- skr-16 (Skp1-related protein)
- trim-21 (E3 ubiquitin-protein ligase trim-21)
- skr-2 (Skp1-related protein)
- rbpl-1 (E3 ubiquitin-protein ligase RBBP6)
- skr-17 (Skp1-related protein)
- prx-12 (Peroxisome assembly protein 12)
- emb-1 (Anaphase-promoting complex subunit emb-1)
- such-1 (Suppressor of spindle checkpoint defect 1)
- dcaf-13 (DDB1- and CUL4-associated factor 13)
- ari-1.1 (E3 ubiquitin-protein ligase ari-1.1)
- skr-18 (Skp1-related protein)
- spat-3 (E3 ubiquitin-protein ligase RING2 homolog spat-3)
- C17H11.6 (RBR-type E3 ubiquitin transferase)
- ubc-25 (Ubiquitin-conjugating enzyme E2 25)
- siah-1 (E3 ubiquitin-protein ligase siah-1)
- skr-5 (Skp1-related protein)
- bath-15 (BTB and MATH domain-containing protein 15;BTB domain-containing protein)
- ari-1.2 (RBR-type E3 ubiquitin transferase)
- etc-1 (E3 ubiquitin-protein ligase etc-1)
- bath-42 (BTB and MATH domain-containing protein 42)

Genes annotated directly: involved in, IBA; IEA (17):
trul-1, brap-2, mat-3, apc-11, ubr-1, mfb-1, cul-1, mat-1, cul-4, marc-3, F10G7.10, cul-2, lep-2, rbx-1, cul-3, emb-27, cul-5

Genes annotated directly: involved in, IBA (35):
C06A5.8, C16C8.14, C16C8.16, C16C8.20, C16C8.4, C36B1.9, C45G7.4, cand-1, cpna-1, cpna-2, cul-6, eipr-1, F14D2.11, F52C6.2, F52C6.3, glo-4, grif-1, H05L14.2, herc-1, marc-1, marc-2, mib-1, rbx-2, rnf-1, rps-27A,
swah-1, T01G5.7, T20F5.6, T20F5.7, toe-4, ubq-1, ubq-2, ZK993.2, ZK993.5, znf-598

Shown not to apply (1):
- ned-8 (Ubiquitin-like protein NEDD8): involved in, IBA

Further genes annotated to more specific terms (26):
T05A12.4, Y71H2AM.3, Y105E8A.14, marc-4, uev-2, ubc-19, ubc-24, Y71F9AL.10, oxi-1, peli-1, uev-3, uev-1, C28G1.10, ubc-22, ubc-8, ubc-3, ubr-5, marc-6, rle-1, hrdl-1, csa-1, ubc-6, ubc-26, ubc-20, ubc-14,
marc-5
